Organism: Caenorhabditis elegans
Source: Gene Ontology annotations
Aspect: biological process
Evidence codes: IDA direct assay; IMP mutant phenotype

Genes annotated directly (1):
- unc-76 (MitMem_reg domain-containing protein;UNC-76): involved in, IDA PMID:22451907; IMP PMID:22451907

GO term: anterograde axonal protein transport
The directed movement of proteins along microtubules from the cell body toward the cell periphery in nerve cell axons.
Identifier: GO:0099641
Parent terms: is a anterograde axonal transport; is a axo-dendritic protein transport; is a protein localization to presynapse
